Organism: Mus musculus
Source: DoRothEA, low-confidence levels D and E
Confidence scale: A (highest, curated) to E (lowest, predicted from motifs or co-expression)

Confidence E, positive mode of regulation (447):
Amacr, Six5, Eef2kmt, Zfp687, Ehmt2, Med11, Apc2, Zfp574, Maneal, Mtg2, Fam220a, Zfp764l1, Ppdpf, Vma12, Armc7, Iqsec2, Mlst8, Zfp41, Gadd45b, Itfg2, Uqcc3, Zc3h4, Zfp362, Hectd3, Ubox5,
Rpap1, Zfp414, Ddx5, Dgcr2, Btbd6, Wrap53, Tars2, Alkbh4, Tsc2, Ccnl1, Fbxl15, Timm29, Tfap4, Nfs1, Taco1, Eif4a1, Rlim, Mul1, Dag1, Cops7a, Podxl2, Asb13, Zfp764, Zbtb45, Nabp2,
Rexo4, Zfp142, Pip5k1a, 1700030K09Rik, Mospd3, Akt1s1, Keap1, Vps33a, Zfp13, Faap24, Mrm2, Zfp282, Coq4, Cdk2, Sugp1, Vps26b, Ttll12, Rnpepl1, Wdtc1, Noc3l, Nlrx1, Ints1, Chmp2a, Snrpc, Uck1,
Hdac11, Znhit3, Them6, Bag6, Leng1, Fbxw5, Tirap, Spdye4a, Scamp3, Hgh1, Phaf1, Chmp6, Dolpp1, Katnb1, Med29, Tmem101, Thap7, Cplane2, Abhd8, Arpc5, Fam50b, Rnf220, Lrrc14, Tssk6, Ankrd24,
Cyc1, Nelfb, Bola1, Thap11, Fiz1, Trappc2l, Mcrs1, Smug1, Scap, Acbd6, Adck2, Usp19, Apeh, Exosc5, Sf3a1, Hddc3, Tab1, Zbtb14, Pex10, Chmp1a, Zfyve21, Mrpl49, Dnajc30, Dnase2a, Surf2,
Mlf2, Wdr24, Pdcd2l, Zfpl1, Gnptg, Ssna1, Gle1, 2510039O18Rik, Clpp, Lrrc47, Tkfc, Ccdc92, Ddx47, Sp2, Mcat, Ell2, Ndufb10, Adamts9, Mrpl40, Trappc1, Suox, Ash2l, Adamts4, Prpf6, Ttll1,
Vrk3, Maea, Pigv, Scamp4, Ift70a2, Bloc1s3, Slc39a3, Pars2, Pxmp4, Dcakd, Ints5, R3hcc1, AI837181, Xtbd1, Riox1, Tmed4, Foxred2, Zfp865, Kdm4d, Sphk2, Trim26, Relt, Repin1, 1700003E16Rik, Spata2,
Brf2, Mrpl43, Vma22, Ift70a1, Hps6, Pdxp, Prpf19, Tbc1d13, Mcoln1, Cops6, Slc25a11, Stoml1, Pigq, Rhbdd3, Ddx49, Fbxw9, Acot9, Pop7, Mief2, Pygo2, Clstn1, Vps25, Zdhhc24, Pomgnt2, Mrm1,
1700088E04Rik, Fmc1, Tsr3, Naif1, Dpp9, Lrwd1, 2310033P09Rik, Cinp, Tradd, Elp6, Pip4k2c, Nhlrc1, Trappc12, Dhfr, Rpusd2, Ubtf, Rab1b, Hps1, Zmat5, Supt4a, Epn1, Mblac2, Psmd4, Swsap1, Zfp408,
Kbtbd6, Tsr2, Zer1, Zfp777, Orai3, Chd1, Fam32a, Xkr8, Abcd1, Pierce2, Rmnd5b, Scrib, Taf6, Zfp174, Tmem222, Ccdc51, Rab40c, Prr12, Dalrd3, Acot10, Stpg1, Rnf167, Mindy1, Mettl25b, Fam98c,
Hoxa7, Zfp64, Prkcz, Rnf26, Ctdsp1, Tex264, Slx9, Scaf1, Frs3, Chtf8, Mea1, Eif2ak1, Ric8a, Agbl5, Tusc2, Ift70b, Tollip, Gipc1, Pigs, Mon1a, Nagpa, Mcm2, Dcun1d3, Vps11, Nubp2,
Tmem165, Coro1b, Mvb12b, Mocs3, Ubac1, Amdhd2, Kbtbd7, 2210016L21Rik, Dyrk1b, Usf2, Rpp25l, Nup62, Pak4, Gfer, Zfp688, Tram1l1, 2310022A10Rik, Zdhhc12, Smpd2, Hnrnpul1, Spdye4b, Ncoa6, Srgn, Tor2a, Nudcd3,
Mrps18b, Psmf1, Rpusd1, Snap47, Sh3bp5l, Mrpl58, Oxld1, Tmem203, Polr2c, Aste1, Eefsec, Tmem80, Poll, Arfgap2, Cbx4, Mtx1, Ess2, Hint2, Spryd3, Mis18a, Znhit2, Gps1, Lrrc61, Ubl4a, Nme6,
Hmgcl, Tysnd1, Cyb561d1, Myg1, Zbtb3, Tmem177, Pex39, Pex11b, Arid5a, Nsun5, Hspbp1, Nif3l1, Zscan25, Rabggtb, Aurkaip1, Sharpin, Zfp740, Sigmar1, Spata24, Hexim2, Pip4k2b, BC031181, Zswim3, Comt, Borcs6,
Tmem250, Sh2b1, Oard1, Mrps26, Usp5, Sf3b4, B3galt6, Pigc, Nfyc, Ints15, Gins3, Rita1, Pex11g, Zfp661, Tprg1l, Mif4gd, Nup214, Tmem129, Fgfbp3, Mrpl21, Tmem254, Nfil3, Tmem120a, Ccdc71, Tbcc,
Capn1, Zbtb7b, Sac3d1, Yipf3, Tarbp2, Snx12, Mrpl57, Gltpd2, Zfy1, Rbm42, Zfy2, Liat1, Ube2d3, Trim41, Med18, Rbm17, Mrpl34, Micos13, Mex3d, Cptp, Dnaaf5, Stk16, Dolk, Det1, Cactin,
Fancf, Lrrc51, Klhdc9, Tada3, Clba1, Hirip3, Bcdin3d, Vps72, Tigd5, Prrt3, Nudt16l1, Mrpl2, Dctn3, Pitpnb, Zfp768, Elof1, Irf2bp1, Slc9a1, Taf1d, Atxn7l3b, Pcyt2, Dynlrb1, Mvk, Retreg2, Dclre1a,
Tedc1, Yju2, Tmem223, Atg9a, Dnal4, Vac14, Ddx54, Cnppd1, Zfp646, Btbd2, Gdf9, Ubiad1, Zfp524, Patz1, Clptm1, Ccdc97, Pskh1, Fbxl14, Alg12, Zfp526, Zfp319, B3galt4

Transcription factor: Zfp213 (zinc finger protein 213)
